Set: hsa-miR-599
Species: Homo sapiens
Database: Harmonizome dataset TargetScan Predicted Conserved microRNA Targets
Description: microRNA 599. microRNAs (miRNAs) are short (20-24 nt) non-coding RNAs that are involved in post-transcriptional regulation of gene expression in multicellular organisms by affecting both the stability and translation of mRNAs. miRNAs are transcribed by RNA polymerase II as part of capped and polyadenylated primary transcripts (pri-miRNAs) that can be either protein-coding or non-coding. The primary transcript is cleaved by the Drosha ribonuclease III enzyme to produce an approximately 70-nt stem-loop precursor miRNA (pre-miRNA), which is further cleaved by the cytoplasmic Dicer ribonuclease to generate the mature miRNA and antisense miRNA star (miRNA*) products. The mature miRNA is incorporated into a RNA-induced silencing complex (RISC), which recognizes target mRNAs through imperfect base pairing with the miRNA and most commonly results in translational inhibition or destabilization of the target mRNA. The RefSeq represents the predicted microRNA stem-loop. [provided by RefSeq, Sep 2009] (NCBI Entrez Gene Database, 693184)
Link: http://www.targetscan.org/cgi-bin/targetscan/vert_70/targetscan.cgi?mirg=hsa-miR-599
Set type: microRNA
Association: target gene-microRNA associations predicted using conserved miRNA seed sequences
Measurement: association by computational motif search

Genes (205):
NRDE2, CHCHD10, ERBB3, ARHGEF9, CXCL14, MPC2, TSHZ1, DENND11, BAIAP2, LRRC4C, TCF12, PGGT1B, LRRFIP2, BIRC6, CEP135, IRAK2, ILDR2, PDE4B, BCL2L15, VPS37A, MOG, WDR72, RING1, RFX1, SORCS1,
SOX9, HPCAL4, ZSWIM6, TFAP2A, ACVR2B, IGF1, AGAP2, NEUROD2, EIF4E, UQCRQ, TMEM154, FOXO1, DHX15, ARHGAP30, NKIRAS2, STX16, PDE3A, BRSK1, JMJD1C, HNRNPF, PTPRD, MIA3, RBAK, PLXNA2, TOR1B,
NKX2-1, GDF11, CAVIN1, CERS6, FOXO3, SPAST, TRIQK, MAK, GPR158, ANKRD13B, PDP2, KAT6A, FOXP2, ATXN10, CBR4, LSAMP, CARNMT1, AP2B1, TNRC6B, CCDC39, BRD4, INPP4B, THUMPD1, FGF7, C2orf69,
CDIN1, FERMT2, TET3, TAOK2, ZBTB7A, TAOK3, ZNRF3, PRELP, GIGYF2, VAPB, GRIP2, FAM219A, RALGAPB, SHISA6, ADAMTSL1, LRRC8C, TIA1, ATRN, SENP6, DCLK1, CD24, SRC, PAFAH1B1, REEP3, ZNF280C,
ILF3, PDZD7, RANBP10, PRKCA, LRRC59, INPP5A, SUSD5, TCF20, UBTD2, SH3KBP1, PTGER3, AMER1, FOXO4, PPM1D, ZBTB4, CYP26B1, FAT2, FAM168B, TEAD1, DLEU7, ARL5B, LRP6, ABHD5, DYNLT5, CDK19,
HIRIP3, PAX8, GPRIN3, PDE4D, NUFIP2, SMURF1, RBMS2, KDM6B, KSR2, UNC5B, TXLNB, DLG2, MAF, ACTC1, CLCC1, IVNS1ABP, ZNF618, RORA, CSNK1G1, ICA1L, INSR, ENC1, TMEM135, BHLHE41, EVI5,
GRIK3, SEPTIN3, CTNNBIP1, NLGN1, PPP2R2A, PABIR3, NFIA, FGFR1, SMAD4, NRK, HNRNPC, ZNF148, LRRFIP1, CHD7, MARCKS, NFASC, LRP1B, ANK3, PDLIM2, PDRG1, TK2, SNX27, PARVA, TBL1XR1, MSI1,
RPS6KA3, OTULINL, EEA1, ENAH, CACNB2, HTR2C, HNRNPA3, SET, ZCCHC14, FAT3, RS1, BCL11B, BNC2, DYRK1A, RASL10B, VPS13D, FAM222B, LIMD1, OPN5, ANTXR2, PLXNA4, ZSCAN30, TRABD2B, HIPK2, METTL8,
GPR180, SETD7, SOX12, HIC2, FMNL3
